Organism: Drosophila melanogaster
Source: Alliance of Genome Resources disease annotations
Evidence codes: IEA electronic annotation

Associated genes (7):
- bbg (big bang): marker via orthology, IEA based on IL16 (Hsa)
- CG31661 (uncharacterized protein): marker via orthology, IEA based on REN (Hsa)
- CG31926 (uncharacterized protein): marker via orthology, IEA based on REN (Hsa)
- CG31928 (uncharacterized protein): marker via orthology, IEA based on REN (Hsa)
- CG43366 (uncharacterized protein): marker via orthology, IEA based on SERPINF1 (Hsa)
- SerT (Serotonin transporter): implicated via orthology, IEA based on SLC6A4 (Hsa) | marker via orthology, IEA based on SLC6A4 (Hsa)
- Spn85F (Serpin 85F): marker via orthology, IEA based on SERPINF1 (Hsa)

Disease: chronic fatigue syndrome
A syndrome that involves prolonged and severe tiredness or weariness that is unrelated to exertion, is not relieved by rest and for a minimum of six months and is not directly caused by other conditions.
Identifier: DOID:8544
Synonyms: CFS; chronic fatigue and immune dysfunction syndrome; Chronic Fatigue Disorder; chronic fatigue disorders; Chronic Fatigue Fibromyalgia Syndrome; chronic fatigue-fibromyalgia syndromes
Parent terms: is a muscular disease; is a syndrome; is a neuromuscular disease; is a encephalomyelitis; is a viral infectious disease
